GO term: TRAPPIII protein complex
Species: Arabidopsis thaliana
Database: Gene Ontology annotations
Description: A complex that functions in anterograde transport at the Golgi and also regulates autophagy. In yeast it includes at least the following subunits: Bet3 (as homodimer), Bet5, Trs20, Trs23, Trs31, Trs33, Trs85. TRAPPIII may include further, as yet undescribed, proteins.
Identifier: GO:1990072
Parent terms: is a TRAPP complex; part of Golgi apparatus
Aspect: cellular component
Evidence codes: IBA biological aspect of ancestor

Genes annotated directly: part of, IBA (4):
AT1G51160, AT2G47960, AT5G16280, AT5G58030
